Organism: Arabidopsis thaliana
Source: Plant Cistrome DAP-seq (O'Malley et al. 2016) (part 1 of 2)
Assay: DAP-seq on PCR-amplified, unmethylated leaf genomic DNA
Peaks: 14722
Target rule: peak summit from 1,000 bp upstream to 200 bp downstream of the gene start

Genes with a peak near their start (4579):
AT3G03550, AT2G31850, AT5G07600, TPK4, AT2G23890, AT1G67020, GMI1, AT1G22900, AT5G17180, AT2G16210, AT4G18080, AT4G00990, ETR1, AT1G15830, AT3G58530, AT5G45700, AT3G10680, AT4G26310, AT1G07705, AT1G07870, MRL1, ZIP4, COR27, AT2G43390, RAC2,
AT4G04370, AT1G58110, AT3G54830, AT4G13760, AT2G46630, AT2G20635, AT3G62097, AT3G22940, AT4G20230, AT5G18450, AT3G16700, AT2G47890, AT3G28590, AT4G08330, OTP81, DWF5, CAT5, AT1G77290, CCR1, DAL1, AT2G24040, AT1G67820, KRP6, AT4G34560, AT3G23460,
AT2G44410, CCoAOMT1, IWS1, AT4G14280, AT1G64130, AT5G53600, AT3G25240, QQS, GolS6, GolS1, NF-YB11, AT5G11700, NRP2, AGY1, AT5G59760, CYP71B3, AT1G68810, AT3G07565, AT3G08762, AT1G52325, GSTU22, AT5G24870, LEA7, CPK5, AT1G48800,
AT5G58160, NOXY38, TBL30, AT1G51172, ATG8B, AT5G55950, RAB8, AT1G16560, SIEL, WAVH2, GSTU1, PD1, BZO2H3, GRX480, CHR5, AT4G18090, AT2G47115, ATB' BETA, AT4G28290, AT4G05150, CS26, GGT4, cpHsc70-2, AT1G04500, AT3G01170,
GAUT2, PMDH1, AUG1, NAC083, AT5G22490, emb2386, AT1G64600, AT4G36600, AT3G15750, AT4G25260, TRFL8, UNE18, AUF2, AT2G41130, AT2G36200, PP2-A15, AT4G00752, CIPK25, TIL, AT1G34580, LHB1B2, AT3G58080, CCR3, PETE1, SPPA,
AT3G27360, RLP22, AT2G40113, AT3G52060, AT5G04310, CXIP4, AT5G24940, ABCB21, CIPK8, AT1G10090, eIF4E3, EXPA21, ABCI19, AT1G80120, AGL46, AT2G01023, AT1G18486, AT1G03810, WAKL4, RPL27, AT2G16980, AT5G58620, AT3G58440, AT5G42680, AT1G73480,
SPS2F, AT1G77500, CENP-C, TROL, BRU6, AO, AT4G15830, AT2G47740, AT5G65533, NUDT12, AT2G24440, UGT85A4, AT5G27290, AT4G24100, TADA, AT2G42975, NAC006, ANNAT7, ZIP6, AT3G24065, AT5G38590, AT3G14067, AT4G07666, AT5G01790, SKIP6,
AT3G06210, AT5G56800, AT2G15320, AT2G47210, AIB, AT1G53400, AT1G62935, AT3G04830, AT1G14240, AT3G01572, AT5G28620, AT5G18200, AT2G43090, emb1692, AT1G78020, AT5G22450, UMAMIT19, FKD1, AT2G23230, AT2G39410, AT4G22470, BRCA2B, AT4G17650, AT1G44810, AT2G48020,
AT1G14130, NRPB2, AT3G15534, AT2G18520, MIR867, MAPKKK14, AT1G64370, SBTI1.1, AT5G34871, AT2G22180, scpl29, AT4G14315, CCH, NLM1, AT3G61670, AT3G51730, IAA19, FKBP13, AT1G76185, AT2G46290, AT5G15175, AT1G73875, AT1G10385, AT2G22030, AT1G34280,
AT1G02660, NAC076, AT3G05430, AT4G21720, AT3G28900, HB16, AT3G57000, SUE4, FDM2, RPD1, PGR5, CSLA11, AT4G17580, AT3G24610, LYK4, CCOAMT, AR192, TSPO, CPA, AT1G04420, AT4G15740, AT4G35360, AT3G53830, AT1G16500, AT1G26680,
AT5G61865, RPN12b, AT1G68430, AT3G05937, AT2G40400, KAT5, CYP71B14, UPM1, 4CL2, AT1G09932, FUC95A, PIMT1, AT2G28426, AT3G27120, TSF, AT3G20640, AGC2-1, AT5G53360, AT2G27340, AT1G62422, ATSYTF, SETH6, HWI1, AT3G50690, AT1G56045,
AT1G68700, AT5G59680, AT5G65370, MAC5A, AT5G44400, FKF1, MTA, AT4G23080, SUO, AT4G21820, AT3G14840, MAKR6, ALMT9, SOL1, ALDH22A1, AT1G28610, TKL, GUN1, AT1G50732, AT1G72200, AT1G04290, AT4G35370, AT2G45406, MAPKKK17, NDT2,
AT2G43240, AT2G38510, AT1G47395, U1.5, AT2G18190, AT5G64910, AT3G25233, GAMMA CA1, AT3G48480, AT2G35605, TAS2, RFO1, AT5G03980, HST, AT4G12617, MPPBETA, AT4G25330, AT1G22010, AT4G19140, ACT1, AT1G17850, ARI12, DIN4, AT2G28600, FACE2,
AT1G32220, AT3G49790, AT5G57100, MYB105, PANC, AT4G36550, THH1, AT1G29870, RPI2, AT4G25620, FIB, AT3G05770, AT5G06490, AT5G27140, AT5G33806, XRN4, ABF3, Tic22-III, FUT3, RPA, AT1G69570, AT1G03520, FLR1, SIRANBP, AT1G29120,
AT3G22570, SYP122, AT1G32970, AT1G74830, NDB2, SUMO5, AT3G10130, ATG8F, AT5G19960, PRK1, SRS5, SYP32, AT4G14020, AT1G12938, EXO70H7, AT2G29810, CIB22, OLEO1, AT5G39970, AT2G25310, DIM1A, AT1G74240, CAB1, MYB63, NAC096,
STO, AT1G68670, APS1, AT2G14520, AT4G21460, SNOR37-2, TBL37, AT3G06330, ASY3, AT3G60480, HVT1, AT1G21670, AT5G35450, AT5G24820, AT3G45620, AT3G36659, AT1G20110, UMAMIT26, AT2G24620, AT3G12190, AT4G37409, AT2G22145, OTP87, AT5G52930, AT4G37295,
AT4G37895, LBD38, AT3G62320, HSI2, AT2G26610, TCP4, AT5G17660, AT2G24320, PUM22, AT5G26110, AT3G62990, AT3G47370, AT2G36632, AT1G69470, AT1G76800, COP9, AT3G15670, AT2G30115, FIP2, CRK3, AT4G20350, AT5G52430, AT1G67105, AT3G26050, AT1G05340,
PSAK, AT5G27260, AT4G27660, AT1G43770, AT2G39210, AT5G14530, AT3G13950, PGLP2, NF-YC4, AT1G27000, AT1G17147, AT1G58235, AT5G11325, RANBP1, ALS3, PYL7, GATL7, AT1G08120, AT3G01160, LHCB4.3, AT4G38030, AT5G12236, MCCA, AT3G04930, ATAF1,
AT1G17615, AT3G46470, AT5G63190, PAA1, AT1G55525, CSLC6, AT3G27025, AT5G56452, AT1G10020, AT4G14620, AT4G10700, UGT89B1, AT1G20132, AT1G03495, YUC8, RPA70C, AT2G10450, AT3G02340, AT3G45820, EPC1, AT3G03290, AT4G23670, AT3G57970, IAA28, AT5G18950,
AT4G33980, REV3, SWEET16, ZIP7, AT4G26790, SOFL1, CAM2, emb2204, AT4G29548, AT2G33260, AT2G35880, MYB117, FZF, CSLB02, AT4G30330, WRKY67, TAR2, AT2G31740, AT5G45440, AT4G14500, AT5G46920, ABCB19, AT1G11320, MAP70-2, AT5G18910,
AT2G03260, AT5G09800, WIP1, CYP89A3, AT4G02210, AT4G32285, AT4G16190, AT5G26100, ROPGEF1, AT3G13340, STP14, AT2G28671, AT3G59910, AT5G38890, AT1G26460, AT2G41600, SCAMP3, LBD1, PDE327, AT1G26200, AT1G27420, AT4G19550, AT5G09840, DIM1B, AT3G03170,
AT4G28800, AT1G52200, AT1G51090, AT3G11395, AT2G17670, BBX32, AT2G06562, AT3G56080, AT5G67010, LUG, AT5G49320, AT3G49420, AT5G25820, STN8, P1R3, PAP2, AT5G64220, RCF3, MAC5B, HB26, UMAMIT32, BBD1, AT4G09750, SRG3, ATCSLB05,
PSRP3/1, PSB28, AT4G08630, AT4G16105, AT4G23960, TIM17-1, UMAMIT11, ATL15, AT3G62650, AT3G63480, AT5G47190, AT1G24230, HGO, AT3G63380, AT3G49540, CRK37, AT5G05310, AT1G11880, G6PD4, AT1G67238, AT3G09960, AT2G48130, bZIP, ROH1, BMY3,
ATH13, SLAH4, AT3G01310, AT1G77160, VOZ2, AT5G53110, PTAC18, ChiC, CRR3, ER, CYP72A14, AT1G14549, hemb2, AT1G56145, INDH, CYP702A2, AT1G06070, DiT1, AT4G16165, AT5G17850, HAI1, AT3G45530, HIS1-3, AT3G63290, PCL1,
AT5G37380, AT1G65240, AT1G63290, AT3G17540, HFR1, RPS15AD, GSTU20, AT3G62570, AMT1;5, NADK1, TSC10B, AT1G73390, MC8, ABCG17, AT4G30760, AT3G11780, ST2B, CRT1b, AT2G44230, MC4, AT5G66770, AT1G62070, AT3G49310, APD4, AT5G13900,
GS1, AT5G14850, ABCG37, AT3G04650, SPHK2, MIR417, UGT71B6, AT1G72110, NTMC2T2.1, AT1G26410, AT4G02540, ARR9, AT2G36930, AT4G12735, TAS3, RHD6, U1A, AT4G16410, AT3G11825, ATCHX13, AT2G17150, AT2G35420, ABCF2, HUA1, LCR37,
LPA1, AT2G33490, AT4G29850, AT3G55140, AT3G43431, AT5G40490, WSIP2, AT4G38405, WRKY10, AT3G59270, cPT5, AT5G01030, ARL, MIR164c, FBH1, AT3G19240, AT1G06240, AT5G04500, G1, NAC089, AT1G15270, RUS1, AT2G27660, GDH2, AT2G04900,
AT5G05840, AMSH1, AT3G14910, AT4G36980, AT1G21925, AT1G56660, AT5G17000, VATG3, ZIGA4, AT3G20340, DSPTP1, AT1G58090, KUOX1, AT3G04130, AT5G66470, AT4G22230, AT2G42030, AT1G22870, DFO, GTE2, REN1, AT2G21510, AT3G02840, TBL41, SRP3,
RHS8, TRM17, AT2G27720, AT2G36940, OZF1, AT5G22160, AT3G57680, AT2G39782, AT4G34695, TRY, BRXL4, AT1G54355, NPR3, SAH7, AT1G78995, AT5G66780, GPX6, AT3G50651, RPC14, AT1G16790, AT4G38980, APS3, AT3G07250, AT4G30260, AT3G53640,
AT1G49790, AT5G42510, ASP5, DEL2, GTE3, AT5G15120, ABCC3, NOXY2, YSL3, SCAR2, EXT6, AT2G29790, ZYP1b, CIPK23, AT3G03020, AT5G18320, AT2G27800, AT5G35380, Fes1A, PFD6, AT5G01940, TET14, AT4G34840, EDM2, AT3G58450,
HDG3, AT4G01865, AT1G50470, AT4G03380, AT2G36261, AT2G45820, AT2G35030, POP1, CCT2, AT4G01671, EDR1, AT1G19680, AT3G24080, FMO, AT1G26400, MIR850, NIMIN1, AT1G56612, YSL5, DHDPS1, AT2G24510, CYC1BAT, AT5G28800, AT1G01490, AT3G15870,
AT3G25160, AT1G63420, AT1G07990, ATZW10, AT1G20310, AT2G41950, CORI3, AT1G57610, FLP1, AT5G02615, AT5G44320, ABCG40, RLP26, AT5G37310, AT1G12050, AT1G80360, PECT1, WRKY54, AT1G22180, AT5G63300, DHAR2, AT3G06590, AT1G24530, AT1G28680, AT1G15970,
AT4G23493, AT2G33350, AT3G06520, AT2G23171, AT5G66910, MIR859, AT3G56250, AT3G24060, PUB29, AT5G10110, AT5G24206, TAF14, AT2G36410, AT4G26860, AT3G42786, AT3G26860, AT5G02240, AT2G33640, AT1G09500, CPN60B, DIN2, CRK27, AT4G00560, AT5G48760, AT5G20700,
AT3G25660, AT1G70430, AT2G42955, AT4G01670, AT4G04730, DGD1, BSK10, SEN1, BZIP53, AT5G39450, AT5G64490, AT1G70600, AT5G03406, MIR774a, AT1G33265, AT3G07215, AT2G25610, AT3G04330, AT3G43870, AT1G03940, AT2G34355, AT3G62630, BHLH92, AT4G14272, PHT4;2,
AT4G05523, AT4G18920, AT5G56140, AT1G76570, AT5G65925, AT3G60470, ABCG34, AT5G58030, MIR171c, AT4G13450, AT2G18735, scpl31, AT5G61040, PDIL2-2, PGP1, TIR1, UVR3, AT4G02320, CKA3, P5CS1, AT3G02242, MEO, CGR3, AT3G43583, WNK6,
ABCI18, SEX4, RPF3, AT1G52680, STE14A, AT5G14980, CKS, PUP10, TUB1, AT1G26762, AT2G30766, AT2G47720, AT2G48030, AT1G64625, AT1G14686, AT5G11870, AT3G62710, AT3G16310, AT2G07200, AT4G39610, STV1, AT5G01380, TAR1, CRU3, AT5G48675,
MYB23, DEAR2, AT5G19680, PNC2, PP5.2, HBT, AT5G04000, LACS7, AT1G14550, AT1G68300, MIR416, AT1G06030, AT4G16140, LBD39, AT5G44330, PIRL7, MAPKKK6, PIA1, AT5G18340, MIR158b, AT4G33590, GH9B5, AT4G21170, AT5G55580, SIP3,
APC11, AT3G52040, UGE1, AT4G09150, AT1G24130, AT1G03990, AT5G14470, AT3G49970, AT2G20470, AT3G04960, AT5G24060, FUT4, AT5G55040, ITPK1, AT5G67350, CYP71B16, AT4G13530, ALG3, AT5G22210, AT1G09660, AT2G30270, AT1G55630, TRFL7, AT4G00005, AT1G20070,
AT5G56590, AT1G12423, RH1, SDIR1, EXO84B, CYP704B1, MYB39, AT5G08580, AT1G21810, AT4G34150, AT1G26799, AT1G24510, AT5G16120, AT5G32597, HCF153, AT3G23700, PI4K GAMMA 7, AT5G04480, AT4G10925, AT3G47830, AT5G63290, AT3G49840, PTAC12, AT2G34380, RR18,
AT2G41870, ETC1, AT5G58800, AT5G08400, MIR159a, CIPK15, AT5G64550, AT3G21351, AT2G39390, AT1G70960, AT1G22067, AT2G20710, HB-3, GRP19, AT5G55045, AT4G08270, STY17, AT5G28052, AT4G17200, AT3G07150, AT1G71170, RPT5A, AT4G00390, AT4G20760, PC1,
AT3G21980, AT1G12660, AT2G16594, ABCB28, AT3G12440, CYCP4;1, AT5G18980, AT5G53340, AT3G46080, AT5G64730, AT5G22190, ILL2, PRMT1A, AT4G29580, AT5G64505, AT3G24230, AT1G54310, QRT2, AT3G56020, AT4G33140, AT5G52950, HCF244, AT1G08005, AT1G01225, AT5G30495,
AT3G02390, AT1G75090, XTH21, HOS15, AT4G27850, AT3G12870, AT1G01710, UGT84A2, NRAMP4, AFB4, AT1G74390, AT5G41050, AT4G15061, AT1G23100, AT4G10970, PA200, AT3G53940, CYP705A20, PERK15, AT4G10940, AT2G28270, AT5G55855, AT5G63130, ASP3, AT2G44304,
TT12, GLP10, AT2G46995, UGT76B1, AT2G46787, KNATM, AGO1, AT4G13180, GAPA-2, AT5G03820, AT2G38646, CRK23, MIR156g, AT3G01329, CLT1, AT3G46390, AT4G10730, AT5G06130, PTAC3, TBL27, AT3G12430, AT4G20200, AT5G08391, ESL1, AT1G38790,
GLR2.4, AGL14, TRX-M4, AT2G21040, PHYD, DREB2C, AT4G13030, AT3G14160, FLA10, GGT3, PCC1, UKL5, HON5, AT1G52415, AT1G72550, AT5G45660, UGT72B3, AT5G15500, AT2G36510, MUR3, AT4G24110, NF-YA7, AT1G24600, AT5G58840, AT3G16780,
AT3G18190, DMP1, PKT3, DAC, AGL51, AT4G24420, CLE3, WRKY75, AT4G15020, CCR2, GDI2, AT2G15185, AT4G35720, AT5G55840, AT1G78840, AT2G46375, ABCG25, VAB1, AT5G43211, AT5G16980, ORA59, ATAF2, AT1G60130, AT3G21770, WRKY62,
AT1G67365, AT3G26070, AT5G46380, ARI15, PBA1, AT1G77890, AT4G05497, ACD32.1, CP33, AT1G10310, AT5G03510, AT3G47341, AT1G17345, HUA2, AT5G54540, GSTU18, CDSP32, AT4G02120, RPA2, AT3G19895, UBP1A, TSB2, AT4G18205, RVE2, AT2G23400,
AT1G32600, AT4G28181, AT2G46300, AT3G15650, AT3G07500, AT5G66050, CYP72A13, CAM3, EXL3, OXS2, NTL8, RPL10B, AT3G46270, ASL15, AT3G23620, NF-YC9, SPA1, PPOX, COPT1, HB32, AT1G55220, AT5G15030, TTN1, AT2G40600, RRTF1,
AT2G44065, MIPS1, AT5G23160, GSA2, AT3G15630, AT4G08550, AT1G04960, EBF1, AT5G43540, EMB2271, LHT7, RABA1c, AT1G65720, CYP71B24, AT3G61960, AT2G26050, AT4G27680, AT3G02070, AT2G36780, AT3G28330, LPA3, AT1G51210, AT5G49540, AHG1, AT1G56220,
BT2, AT5G41890, AT3G23060, PGLCT, IDH-V, AT5G42570, AT1G05785, AT3G63050, AT3G12460, SCAMP2, AT5G67200, SCL1, AT2G24020, AT1G26450, AT4G19829, AT5G51310, AT1G42480, ALP, AT3G59390, AT1G24060, AT2G46810, TPR6, MYB3R2, AT3G21460, AT5G41450,
STY8, AT1G30170, AT2G17360, AT2G39500, AT5G22430, UGT74D1, AT2G28940, GRP3S, SCPL45, FBH4, HK5, AT3G09550, AT1G04990, MIR391, AT3G18770, AT3G22235, AT4G22285, ATCSA-1, AT2G36950, ADR1-L2, AT1G20230, AT2G22088, MRE11, IAA16, MIR165a,
AT2G46520, AT4G01130, TTL4, AT2G24130, AT3G60510, AT5G20600, EMB3120, AT4G32290, AT5G37340, ML4, AT4G01810, AT1G03260, ACLA-3, ALDH5F1, AT3G50320, IDD1, AT3G60780, AT4G39290, AT5G51110, GALS3, AT4G33560, UGT73B2, AT5G49900, DCF, ATSAC1B,
ASHR2, AT3G21140, AT5G52220, NCED5, AT3G61270, AT2G44300, HB28, AT5G35526, CYP79F1, EMB2795, AT1G73210, HDA9, AT1G17545, AT5G54830, AT5G01800, AT5G23520, bHLH071, AT1G73980, PSAN, AT5G37910, SNRK2.10, AT3G28570, AT4G25040, AT1G56085, AT5G63380,
NPX1, AT2G22820, AT3G27680, AT5G07860, UBC18, AT2G39415, AT4G20325, FRS12, VAG2, AT4G39570, AT2G28080, GH9B14, SOT7, AT2G33430, AT4G17900, AT1G58265, AT4G00780, LACS9, AT5G24640, AT2G29880, AT1G20280, AT5G39120, AT3G29639, AT1G63240, CLPX,
ACA5, CTF7, PRA1.B3, AT5G18790, EDR2, AT3G02080, AT2G18570, AT5G49400, CYCB3;1, AT1G63950, MT3, AT2G29500, AT5G25340, AT5G23650, MCM4, CCD7, AT4G10150, AT5G62110, AT5G51830, AT1G28135, AT2G17350, AT1G10390, AT5G34882, AT1G76600, GRF8,
AT4G29260, AT1G74400, RAB28, AT4G29990, TT2, AT5G64980, AT2G36970, AT2G23960, AT2G22610, PSBO2, SCPL51, SHL1, AT3G01980, AT5G52410, AT2G34340, AT1G74510, AAE16, CSLG3, AT1G51540, AT3G02960, AT1G73570, AT4G16748, PHT1;3, ABCC2, AT4G19570,
AT4G21500, AT3G13335, AT5G12040, AT5G41850, AT3G48240, AT1G12663, CYP76C1, EIP9, AT5G01910, HVA22B, PSY1, AT3G29070, RBP1, GATA15, SSE1, AT3G32896, AT2G01021, MIR390a, LHY, AT5G22270, AT3G49980, AT5G07570, AT3G44190, AT3G11800, AT3G51980,
AT1G15620, AT3G13223, AT5G57655, AT4G06701, RALFL32, AT5G64650, NACA2, PIMT2, CSLA01, AT1G52330, ATATH8, AT1G65130, BETA-OHASE 1, AT3G21650, AT5G09560, HAOX2, AT4G03150, PEX11B, AT3G07850, ORG1, CAT2, RLP25, AT4G39985, AT3G51000, EC1.5,
ABCB16, PLC4, ERF2, AT1G30760, MO1, PUM19, UBC32, AT1G26900, AT3G12370, AT5G62620, AT3G05260, AT4G29590, AT5G19390, AT5G18850, ABCB26, EC1.2, AT2G25355, ACT4, EMB2766, PEX19-2, AT5G11400, AT1G78910, AT2G26160, AT4G35130, AT5G45780,
AT5G65440, AT5G14080, AT2G16890, CRF1, AT5G19850, AT2G34585, FBL17, AT4G24204, CPFTSY, AT5G14011, PYL13, AT5G44520, AT1G67875, AT2G21760, PRR1, AT5G55290, AT4G11730, AT3G11690, LBD11, ALPHA-VPE, AT1G12211, AT4G17780, AT2G23067, AT1G18270, AT5G64430,
AT1G71840, AT4G01335, BEE2, AT1G52820, AT3G53402, AT2G01300, c-NAD-MDH1, AT1G36095, AT5G64480, AT4G28920, MUR1, AT4G16920, CYP72A15, AT2G42900, AT4G19190, AT4G09520, PPa5, ROT3, AT1G16670, LACS8, AT2G17710, MIR865, AT1G22910, ABCB7, UMAMIT3,
STP2, AT1G07380, AT5G28160, RHA1A, AT1G66110, RAPTOR2, ELC, AT3G28040, AT5G38005, iPGAM2, LOG8, AT5G02811, AT2G36145, AT5G61830, AT2G46170, MBD7, RSL2, AT2G04680, EMB2771, UCP2, AT2G40480, AT4G03010, SPPL3, AT3G29010, CYP71A15,
5PTase12, TRM34, AT5G05330, SEN2, AT1G03270, AT5G47550, AT1G12870, emb1473, AT4G24810, TRFL3, AT5G44570, AT4G09587, UCP3, emb2735, AT1G56630, AT5G39960, UGT73B3, GulLO3, AT1G02110, AT5G42500, BBX28, AT5G64170, AT3G15940, AT2G24592, AT2G29628,
AT3G25597, GSTU21, AT1G64120, AT2G37240, AT2G20670, AT2G41790, AT3G05550, DUR3, AT5G10080, AtS40-3, AT5G39730, UTr7, SIGF, AT5G65300, TIC21, EDA4, AT3G03180, AT5G23180, AT5G25070, AT1G32337, AT3G63233, AT3G04820, PROPEP3, AT5G28821, SYP52,
GLYI4, LCR12, IRX14-L, AT4G00670, AT5G64395, ELF4-L4, AT3G50710, KUP3, IQD23, AT5G01070, GPAT5, SWC2, AT5G24490, NIP1;2, AT3G62422, AT3G49460, AT5G35100, AT4G39420, GUT1, UMAMIT34, AT3G62360, AT2G30620, AT3G03410, AT2G09970, MT1B,
CIPK12, PRF4, AT2G26090, AT1G67930, THI2.2, AT2G38390, EDA8, BBX12, AT2G45910, AT2G41190, AT3G03100, PRPL28, AT2G43261, BXL3, AT2G29510, AT3G56600, AT4G12170, AT3G52760, BAG2, GSTU7, TCP15, AT2G24550, AT5G37350, AT5G58400, AT3G45950,
ALA3, ARD3, PAO4, AT4G30060, AT1G02360, RAB1A, PCN, AT1G19660, PEN3, AT3G44428, AT3G11505, GSTU2, GAPCP-1, ACOS5, AT4G29960, AT2G35580, ARGOS, GALS2, CNX2, FBA2, AT1G12600, AGO4, AT5G07090, AT1G69800, SCPL15,
PLPB, AT3G25060, AT1G12451, AT4G31270, AT1G32880, AT4G29610, AT1G06590, ZFP11, AT1G68570, NAC032, AT5G44410, AT5G25930, B70, AT1G51645, AT2G02520, DL1E, EER5, AT5G65535, AT3G53400, AT5G61190, DJ1B, AT3G18815, CKA2, AT3G63052, UBC14,
AT5G55180, MEE3, AT1G10340, AT4G36420, AT4G01230, AT4G03540, FEZ, ELP2, NPG1, CEJ1, SYP121, AT3G17152, AT3G15548, AT5G40945, PIN7, AT3G06750, AT3G11560, AT2G33440, TEM1, AT5G13760, AT1G44478, AT4G22630, AT4G11940, FER2, AT2G39870,
AT4G19900, AT5G11900, AT3G20690, AT5G66740, AT5G17250, AT3G61723, WRKY70, PGSIP8, AT2G31432, AT5G46980, VCS, AT2G21690, AT1G68526, AT2G36360, SCRL1, AT2G38840, HHP5, NF-YA5, ARC5, NAC2, AT5G17090, NAC004, AT3G27600, AT5G02090, AT5G52610,
AT4G22235, MUTE, MGT1, SESA2, NAC102, AT2G37750, MEF18, MFP2, AT3G24180, AT5G59230, AT1G73180, FLC, MIR404, AT5G60080, AT3G04970, AT3G05080, GSTZ2, MYB5, HDG12, AT3G26130, CYCD1;1, AT5G53810, DUO1, AT1G06010, MPK20,
AT1G15045, ACR12, AT1G56090, AT3G28170, AT5G04710, PAP16, AT2G02880, AT1G22080, CYP97A3, PUB14, AT3G05835, ICK5, AT4G20690, AT3G01960, AT5G43550, CCP2, AT1G20030, ckl4, AT5G17700, MMZ2, AT2G27480, AT1G80850, AT5G16110, RABA4a, ACD2,
AT1G66345, MPK3, UPF3, AT2G15695, AT2G28105, AT5G38500, SPK1, AT3G19274, AT5G04960, AT1G06000, MEE65, AT5G43310, NAC012, AT5G54865, AT3G21781, AT5G01010, MES11, AT4G15620, AT1G09520, AT1G62870, AT3G46020, AT4G30400, AT3G09540, AT2G22880, AT5G44005,
AGL8, AT1G04300, GC4, AT4G20790, AT2G29820, UMAMIT20, AT3G49820, AT1G78170, AT3G42150, AT5G02220, HIT3, AT3G42660, AT2G30000, AT1G53120, NDT1, MPK5, TPR2, MES5, AT1G80555, AT4G11990, AT1G50590, AT5G05550, AT-P4H-1, AT3G52130, AT5G40670,
HEB1, AT1G79090, RECA3, CYP81D11, AT2G47200, ABCA3, RSW10, AT1G07030, AT5G38520, AT1G32650, AT2G45720, AT4G05091, CYP82C4, AT1G50980, AT3G06870, SOUL-1, TIL2, AT2G37870, SDG14, J20, AT3G30845, AT3G49190, AT5G41900, HON4, ECHID,
HTB11, NAC014, CP12-3, AT3G15930, AT3G52690, TCH2, AT1G78865, AT4G13820, AT1G43910, AT3G19530, GRP2B, GRP20, AT5G23760, AT4G30500, AT3G27990, AT2G24250, AT1G23710, MIR398b, AT3G46720, AT3G21945, GATA19, SFH12, KCO1, AT1G72410, AT2G43480,
AT3G60200, AT5G63063, AT1G44740, PLDP2, NHX8, AT4G26240, emb1441, MIR160a, SERAT2;1, UGLYAH, DET1, AT5G01880, AT2G13900, AT3G17845, AT4G29950, CHX3, AT2G36030, AT3G55690, AT1G61160, AT5G24580, AT2G45590, AT5G11280, CLPR4, RTFL6, LHCA4,
AT4G28380, AT5G66053, TRS120, AT1G72510, AT4G32378, AT2G40530, RABA4B, AT2G22760, TYRDC, AT5G45790, AT1G20225, AT5G14120, AAE7, AT2G12945, AT5G03905, AT4G10500, AT3G26360, AT3G29305, AT5G39250, THA2, CWINV5, AT5G43140, AT2G44175, BETA-UP, AT1G28700,
TTL3, AT3G01860, AT5G66790, PTAC16, AAH, AT4G12115, AT3G52440, AT1G48510, AT5G57000, EX1, RAN2, scpl23, AT1G27690, UGT73D1, IQD13, LOG5, AT5G64850, AT2G39950, NAP12, AT1G77770, AT1G65190, AT5G07610, AT2G34330, AT3G22250, AT3G47610,
AT3G55540, ABCI17, AT3G28490, AT5G60400, AT1G44120, AT5G11620, GSA1, AT5G10820, AT1G23700, LCB1, AT5G54910, AT5G01732, AT3G45955, AT5G66520, AT5G52901, CCMH, KNAT4, ROP9, AT2G37160, AT1G74300, RBL15, AT5G07475, AT5G12280, LHT2, AT1G03150,
AP3, AT3G04320, AT1G66553, AT2G43018, AT5G44060, AT2G36090, RIPK, AT3G19235, CRK2, MYBL2, AT3G47010, AT5G21940, AT4G01985, AT5G19729, AT1G06620, AT2G41610, AT4G27980, AT3G60730, AT5G03050, AT3G11620, AT5G26912, AT2G41550, AT1G75730, RDM1, AT3G43580,
IQD27, CRK28, AT3G50370, AT3G03030, CNX3, AT4G13010, MEE66, AT1G48960, AT1G21510, REME1, AT1G20430, HISN5B, AT3G22690, AT2G36695, AT5G10620, AT4G23103, AT5G65120, AT3G15240, AT2G02770, AT1G02020, XYP1, AT2G42560, AT5G62760, AT1G18780, AT2G17695,
AT5G57391, FIM1, AT4G16745, NUDT18, SCRL7, MEE53, SP1L3, AT2G37810, AT1G25375, AT1G11520, CSLB01, AT1G13780, ATG8G, PLIM2b, THIC, PMEPCRA, THA1, AT5G21125, SYP61, CRR22, AT3G54680, AT1G49330, AT2G01580, PS2, GLOX1,
AT1G68620, AT3G23660, AT4G37420, ATSPO11-1, AT5G15340, ATS9, AT1G08592, PARP1, WIH1, AT1G60380, AT4G27480, AT3G49650, PTAC2, AT3G61680, CAF1b, BGLU43, IAA5, AT1G54950, AT3G11110, AT5G60250, AT5G01542, AT2G31945, AT3G58770, MIR825, UGT75B1,
BGLU25, AT5G22794, AT5G45740, AT3G01202, BRCA2(IV), AT4G14622, AT3G11630, AT4G19080, AT4G08039, AT5G06570, GATA10, CBF1, AT4G14900, ACDO1, TPPC, AT1G70380, HSFA3, AT3G03010, PRA1.A3, AT2G45290, AT1G52590, AT3G14320, TBP1, OVA5, AT5G25280,
ROPGEF6, AT5G57210, AT1G22440, TPS1, ABCC8, DELTA-VPE, AT1G75810, AT3G44950, AT1G06360, LTO1, ARI3, CHX14, TSO1, TBL43, AT1G56270, LRX2, TAS1B, AT5G66660, ICDH, FUM2, GRP17, ECT5, XTH9, ATDAD1, AT3G14260,
NAC093, AT1G18335, AT2G37035, AT5G66675, AT4G25170, AT1G04501, LBD41, AT4G33780, AT5G55400, AT3G09340, PSK2, AT5G44860, CYCT1;2, AT1G30640, AT1G50910, CYP79C1, RPK1, AT3G13224, AT5G45180, AT4G05170, AT4G15955, AT4G39270, SLT1, AT5G02060, TDT,
SPT42, ETG1, DGK2, ABA1, EARLI1, AT1G24405, AT5G11990, AT1G13670, AT1G65486, IAGLU, AT1G21070, AT5G05720, AT1G70420, SDG21, AT3G51990, AT5G64230, AT4G22265, AT3G51270, AE7, WAK5, AT2G38823, AT3G45050, AT4G17540, AT4G26810, GRI,
AT3G51700, AT4G08210, AT1G28070, AT4G27654, AT5G10340, AT-HSFA5, AT2G39580, SK15, PHB1, AAP7, AT1G70280, NUDT3, AT5G39350, PLL5, AT1G72390, AT1G20810, DCL2, ACR6, AT1G15250, AT3G20010, RIBA3, AT2G30700, AT1G78230, AT1G02700, AT5G25840,
PYRB, SMO1-2, ADR1-L3, AT3G11385, AT2G29770, MEE48, UMAMIT7, AT5G47180, AT5G12920, AT4G33130, AT1G16430, EMB269, AT3G63510, AT2G44800, HB-8, TED4, LURP1, WRKY51, ACL5, AT1G48820, BTR1L, AT3G10630, AT1G61370, AT3G46170, AT1G80530,
URH1, AT3G22240, AT1G29020, AT1G14670, AT4G07524, MPK15, CUC1, TBL9, AT4G14480, CYP709B2, PIPK10, ATS3, ATG8E, SUT4, AT2G28720, CTF18, ECP63, AT4G12050, GAMMA CA3, MEE62, AT5G37980, CPL5, AT1G80130, AT2G25270, SBP3,
NAC090, RLP36, AT3G63220, AT3G53440, AT4G19760, AT3G30460, AT1G17450, AT2G30660, AT2G32415, AT1G02370, RBL4, AT1G27461, ALE2, AT1G31760, AT5G03830, AT5G25080, AT3G20015, sks14, AT5G37960, AT2G41020, AT5G09940, AT5G44569, AT3G07540, AT1G26665, AT1G22750,
CYP96A5, CKX5, AT4G00040, AT5G04750, AT3G28370, APG5, AT5G65910, AT1G72125, IMPA-1, sks12, AT4G30840, AT1G47970, AT1G04340, CYP712A1, AT4G29735, AT3G01300, AT3G17640, AT2G37370, AT4G11355, AT1G17670, AT5G46115, AT2G41342, AT5G59740, AT2G01640, AT4G26480

Regulon: TGA6 binding targets
Family: bZIP
Product: TGACG motif-binding factor 6
GEO sample: GSM1925786
